Gene set: tubulointerstitial nephritis
Species: Homo sapiens
Database: Harmonizome dataset HPO Gene-Disease Associations
Link: http://compbio.charite.de/hpoweb/showterm?id=HP:0001970
Set type: phenotype
Association: gene-phenotype associations by mapping disease genes to disease phenotypes
Measurement: association by data aggregation

Genes (8):
- ALMS1 (ALMS1 centrosome and basal body associated protein)
- BCS1L (BCS1 ubiquinol-cytochrome c reductase complex chaperone)
- CEP83 (centrosomal protein 83)
- WDR19 (WD repeat domain 19)
- IFT122 (intraflagellar transport 122)
- INVS (inversin)
- MUC1 (mucin 1, cell surface associated)
- MMUT (methylmalonyl-CoA mutase)
